Organism: Homo sapiens
Source: miEAA, GO Annotations indirect mature

microRNAs (278):
hsa-miR-6127 hsa-miR-212-5p hsa-miR-500b-5p hsa-miR-520h hsa-miR-4747-5p hsa-miR-1302 hsa-miR-3689d hsa-miR-371b-5p hsa-miR-6860 hsa-miR-1306-5p hsa-miR-302b-3p hsa-miR-548az-5p hsa-miR-30b-3p hsa-miR-762 hsa-miR-6811-3p hsa-miR-6770-5p hsa-miR-4743-5p hsa-miR-143-5p hsa-miR-4505 hsa-miR-3065-5p hsa-miR-5591-5p hsa-miR-7977 hsa-miR-1321 hsa-miR-196a-3p hsa-miR-602
hsa-miR-500a-5p hsa-miR-26b-3p hsa-miR-362-5p hsa-miR-371a-5p hsa-miR-383-3p hsa-miR-4514 hsa-miR-302d-3p hsa-miR-4251 hsa-miR-1286 hsa-miR-5590-5p hsa-miR-7106-5p hsa-miR-3194-5p hsa-miR-619-5p hsa-miR-4769-3p hsa-miR-6858-3p hsa-miR-6730-5p hsa-miR-520d-3p hsa-miR-139-5p hsa-miR-4680-5p hsa-miR-6785-5p hsa-miR-6776-5p hsa-miR-4647 hsa-miR-4665-5p hsa-miR-4446-3p hsa-miR-1275
hsa-miR-4480 hsa-miR-6086 hsa-miR-526b-3p hsa-miR-6817-5p hsa-miR-504-3p hsa-miR-6751-5p hsa-miR-106b-5p hsa-miR-5693 hsa-miR-1247-3p hsa-miR-3613-3p hsa-miR-4300 hsa-miR-328-3p hsa-miR-302c-3p hsa-miR-6514-3p hsa-miR-4763-3p hsa-miR-552-5p hsa-miR-6840-3p hsa-miR-4498 hsa-miR-34a-5p hsa-miR-7-5p hsa-miR-133a-3p hsa-miR-657 hsa-miR-183-3p hsa-miR-5003-3p hsa-miR-4487
hsa-miR-6516-5p hsa-miR-5010-5p hsa-miR-335-5p hsa-miR-939-3p hsa-miR-1207-5p hsa-miR-4796-3p hsa-miR-6870-5p hsa-miR-302d-5p hsa-miR-4270 hsa-miR-1288-3p hsa-miR-30c-2-3p hsa-miR-4472 hsa-miR-3677-5p hsa-miR-335-3p hsa-miR-3665 hsa-miR-4793-5p hsa-miR-124-3p hsa-miR-920 hsa-miR-3120-5p hsa-miR-4284 hsa-miR-154-3p hsa-miR-513a-5p hsa-miR-29b-1-5p hsa-miR-362-3p hsa-miR-200c-5p
hsa-miR-5196-5p hsa-miR-214-5p hsa-miR-1205 hsa-miR-302b-5p hsa-miR-302a-3p hsa-miR-4662b hsa-miR-4731-5p hsa-miR-625-5p hsa-miR-3187-5p hsa-miR-6883-5p hsa-miR-3122 hsa-miR-6851-5p hsa-miR-940 hsa-miR-6888-3p hsa-miR-3689c hsa-miR-4492 hsa-miR-4638-5p hsa-miR-612 hsa-miR-4768-5p hsa-miR-6133 hsa-miR-6808-5p hsa-miR-4434 hsa-miR-4739 hsa-miR-34b-3p hsa-miR-17-5p
hsa-miR-28-5p hsa-miR-4281 hsa-miR-133b hsa-miR-6880-5p hsa-miR-93-5p hsa-miR-329-3p hsa-miR-3913-5p hsa-miR-1-3p hsa-miR-24-3p hsa-miR-4768-3p hsa-miR-4786-3p hsa-miR-142-3p hsa-miR-4534 hsa-miR-361-3p hsa-miR-5089-5p hsa-miR-4516 hsa-miR-28-3p hsa-miR-548t-5p hsa-miR-6499-3p hsa-miR-373-3p hsa-miR-1-5p hsa-miR-609 hsa-miR-5589-5p hsa-miR-2115-3p hsa-miR-6515-3p
hsa-miR-16-5p hsa-miR-6797-5p hsa-miR-3619-5p hsa-miR-302a-5p hsa-miR-4723-5p hsa-miR-1249-5p hsa-miR-4447 hsa-miR-372-3p hsa-miR-4756-5p hsa-miR-3139 hsa-miR-6833-3p hsa-miR-6752-5p hsa-miR-6835-5p hsa-miR-520c-3p hsa-miR-766-5p hsa-miR-4510 hsa-miR-4722-5p hsa-miR-302e hsa-miR-20b-5p hsa-miR-4452 hsa-miR-6124 hsa-miR-564 hsa-miR-3605-5p hsa-miR-9500 hsa-miR-6165
hsa-miR-8082 hsa-miR-106a-5p hsa-miR-761 hsa-miR-708-5p hsa-miR-214-3p hsa-miR-30c-1-3p hsa-miR-509-3-5p hsa-miR-4428 hsa-miR-661 hsa-miR-520e-3p hsa-miR-6134 hsa-miR-376a-3p hsa-miR-5703 hsa-miR-7111-5p hsa-miR-3689b-3p hsa-miR-20a-5p hsa-miR-4525 hsa-miR-6809-3p hsa-miR-520g-3p hsa-miR-4433b-3p hsa-miR-6780a-5p hsa-miR-765 hsa-miR-3529-3p hsa-miR-372-5p hsa-miR-4426
hsa-miR-575 hsa-miR-1304-5p hsa-miR-449c-5p hsa-miR-1305 hsa-miR-6506-5p hsa-miR-3689a-3p hsa-miR-6779-5p hsa-miR-5189-5p hsa-miR-6825-5p hsa-miR-4298 hsa-miR-6807-5p hsa-miR-548c-3p hsa-miR-512-3p hsa-miR-4441 hsa-miR-665 hsa-miR-637 hsa-miR-6799-5p hsa-miR-520a-3p hsa-miR-5787 hsa-miR-4533 hsa-miR-509-5p hsa-miR-1253 hsa-miR-4778-5p hsa-miR-5001-5p hsa-miR-186-3p
hsa-miR-4743-3p hsa-miR-149-3p hsa-miR-616-5p hsa-miR-1285-3p hsa-miR-1236-3p hsa-miR-6814-5p hsa-miR-4676-5p hsa-miR-150-5p hsa-miR-7161-3p hsa-miR-373-5p hsa-miR-1827 hsa-miR-487a-3p hsa-miR-6893-5p hsa-miR-520b-3p hsa-miR-6754-5p hsa-miR-4802-5p hsa-miR-6504-3p hsa-miR-1825 hsa-miR-6130 hsa-miR-4668-5p hsa-miR-6847-3p hsa-miR-455-3p hsa-miR-887-5p hsa-miR-377-5p hsa-miR-488-3p
hsa-miR-29b-2-5p hsa-miR-6842-5p hsa-miR-7110-5p hsa-miR-6788-5p hsa-miR-8485 hsa-miR-6825-3p hsa-miR-519d-3p hsa-miR-6776-3p hsa-miR-4728-5p hsa-miR-92a-2-5p hsa-miR-6085 hsa-miR-550a-3p hsa-miR-1273h-5p hsa-miR-7847-3p hsa-miR-4418 hsa-miR-548v hsa-miR-873-5p hsa-miR-6129 hsa-miR-5681a hsa-miR-2392 hsa-miR-6726-5p hsa-miR-5698 hsa-miR-6803-5p hsa-miR-26b-5p hsa-miR-4753-3p
hsa-miR-376b-3p hsa-miR-3189-3p hsa-miR-4775

microRNA set: potassium ion export across plasma membrane (GO:0097623)
